pulpitis
Rattus norvegicus, Alliance of Genome Resources disease annotations

A dental pulp disease characterized by inflammation.

Identifier: DOID:11121
Synonyms: endodontic inflammation; endodontic inflammations; pulpitides
Parent terms: is a dental pulp disease
Evidence codes: IEP expression pattern

Associated genes (3):
- Il1r1 (interleukin 1 receptor type 1): marker, IEP PMID:19732182
- Ifng (interferon gamma): marker, IEP PMID:12017181
- Tlr4 (toll-like receptor 4): marker, IEP PMID:24267924
